LINC02369
Homo sapiens, Enrichr library lncHUB lncRNA Co-Expression

Set type: genes whose expression correlates most with the named gene across public RNA-seq samples
Resource: https://amp.pharm.mssm.edu/lnchub/

Genes (100):
POM121L12, TMCO5A, ACTL7B, DNAJB8, ZCCHC13, SAXO1, AKAP4, CETN1, CAPZA3, GARIN3, PRM3, SMCP, FAM24A, TKTL2, IRGC, PRM2, RNF151, TEX53, SSMEM1, PRKACG, SPATA19, BOD1L2, P3R3URF, EPPIN, PAPOLB,
OR52B2, OOSP2, LELP1, H1-7, C10orf62, ZPBP, C1orf185, ADAM30, PDHA2, CYLC2, PHF7, C16orf82, GK2, PRR30, SEPTIN12, PGK2, SCP2D1, ACTRT2, ZC3H11D, TSACC, TEX38, SPACA7, SPATA16, C20orf173, RILPL1,
UBQLN3, CATSPERZ, ACTL7A, SPATA3, SUN5, OR4D2, FSCB, GTSF1L, SPEM2, OR10G3, PPP3R2, SPATA31F1, TEX51, C16orf78, ADAD1, FAM47B, CMTM2, CCDC70, ACTL9, CCDC42, ZNRF4, IQCF3, ANKRD7, CIMIP4, SHCBP1L,
C10orf120, IQCF2, CYLC1, TNP2, SPEM1, C10orf53, SPPL2C, MDFIC2, KIF2B, PRM1, ACSBG2, TEX44, PRDM9, FAM186A, EPPIN-WFDC6, TMCO2, ODF1, TPD52L3, DKKL1, BPIFA3, CCT8L2, TSSK1B, HMGB4, GOT1L1, CCDC54
